Organism: Homo sapiens
Source: KEA3, PhosD.All library
Content: substrates predicted by PhosD

Predicted substrates (7):
- DAZ1 (deleted in azoospermia 1)
- DAZL (deleted in azoospermia like)
- ELAVL1 (ELAV like RNA binding protein 1)
- EZH1 (enhancer of zeste 1 polycomb repressive complex 2 subunit)
- EZH2 (enhancer of zeste 2 polycomb repressive complex 2 subunit)
- RBPMS (RNA binding protein, mRNA processing factor)
- SUZ12 (SUZ12 polycomb repressive complex 2 subunit)

Kinase: VRK3 (VRK serine/threonine kinase 3)
